GO term: BAK complex
Species: Canis lupus familiaris
Database: Gene Ontology annotations
Description: An oligomeric protein complex consisting of BAK, a member of the Bcl-2 family of anti- and proapoptotic regulators.
Identifier: GO:0097145
Parent terms: is a Bcl-2 family protein complex
Aspect: cellular component
Evidence codes: IEA electronic annotation

Genes annotated directly (1):
- BAK1 (BCL2 antagonist/killer 1): part of, IEA
